gastrointestinal system disease
Caenorhabditis elegans, Alliance of Genome Resources disease annotations

A disease of anatomical entity that is located in the gastrointestinal tract.

Identifier: DOID:77
Synonyms: alimentary system disease; Cholera Infantum; digestive system disease; digestive system diseases; digestive system disorder; Functional Gastrointestinal Disorder
Parent terms: is a disease of anatomical entity
Child terms with annotated genes: autoimmune disease of gastrointestinal tract (146); diarrhea (37); gastroenteritis (181); pancreas disease (522); hepatobiliary disease (948); mouth disease (367); intestinal disease (739); esophageal disease (247); stomach disease (278); Gastrointestinal Motility Disorders (9); Digestive System Abnormalities (87); Digestive System Neoplasms (883); Peritoneal Diseases (16); Gastrointestinal Neoplasms (806); Digestive System Fistula (16); Gastrointestinal defects and immunodeficiency syndrome (1)
Further genes annotated only to more specific terms: 1517
Evidence codes: IEA electronic annotation

Associated genes (80):
- acn-1 (Inactive angiotensin-converting enzyme-related protein): implicated via orthology, IEA based on Ace (Rno)
- apr-1 (Adenomatous polyposis coli protein;Adenomatous polyposis coli protein-related protein 1): implicated via orthology, IEA based on APC (Hsa)
- cyp-23A1 (CYtochrome P450 family): implicated via orthology, IEA based on CYP2C19 (Hsa)
- cyp-33A1 (CYtochrome P450 family): implicated via orthology, IEA based on CYP2C19 (Hsa)
- cyp-33B1 (CYtochrome P450 family): implicated via orthology, IEA based on CYP2C19 (Hsa)
- cyp-33C1 (CYtochrome P450 family): implicated via orthology, IEA based on CYP2C19 (Hsa)
- cyp-33C11 (CYtochrome P450 family): implicated via orthology, IEA based on CYP2C19 (Hsa)
- cyp-33C12 (CYtochrome P450 family): implicated via orthology, IEA based on CYP2C19 (Hsa)
- cyp-33C2 (CYtochrome P450 family): implicated via orthology, IEA based on CYP2C19 (Hsa)
- cyp-33C3 (CYtochrome P450 family): implicated via orthology, IEA based on CYP2C19 (Hsa)
- cyp-33C4 (CYtochrome P450 family): implicated via orthology, IEA based on CYP2C19 (Hsa)
- cyp-33C5 (CYtochrome P450 family): implicated via orthology, IEA based on CYP2C19 (Hsa)
- cyp-33C6 (CYtochrome P450 family): implicated via orthology, IEA based on CYP2C19 (Hsa)
- cyp-33C7 (CYtochrome P450 family): implicated via orthology, IEA based on CYP2C19 (Hsa)
- cyp-33C8 (CYtochrome P450 family): implicated via orthology, IEA based on CYP2C19 (Hsa)
- cyp-33C9 (CYtochrome P450 family): implicated via orthology, IEA based on CYP2C19 (Hsa)
- cyp-33D1 (CYtochrome P450 family): implicated via orthology, IEA based on CYP2C19 (Hsa)
- cyp-33D3 (CYtochrome P450 family): implicated via orthology, IEA based on CYP2C19 (Hsa)
- cyp-33E1 (CYtochrome P450 family): implicated via orthology, IEA based on CYP2C19 (Hsa)
- cyp-33E2 (CYtochrome P450 family): implicated via orthology, IEA based on CYP2C19 (Hsa)
- cyp-34A1 (CYtochrome P450 family): implicated via orthology, IEA based on CYP2C19 (Hsa)
- cyp-34A10 (CYtochrome P450 family): implicated via orthology, IEA based on CYP2C19 (Hsa)
- cyp-34A2 (CYtochrome P450 family): implicated via orthology, IEA based on CYP2C19 (Hsa)
- cyp-34A5 (CYtochrome P450 family): implicated via orthology, IEA based on CYP2C19 (Hsa)
- cyp-34A6 (CYtochrome P450 family): implicated via orthology, IEA based on CYP2C19 (Hsa)
- cyp-34A7 (CYtochrome P450 family): implicated via orthology, IEA based on CYP2C19 (Hsa)
- cyp-34A8 (CYtochrome P450 family): implicated via orthology, IEA based on CYP2C19 (Hsa)
- cyp-34A9 (CYtochrome P450 family): implicated via orthology, IEA based on CYP2C19 (Hsa)
- cyp-35A1 (CYtochrome P450 family): implicated via orthology, IEA based on CYP2C19 (Hsa)
- cyp-35A2 (CYtochrome P450 family): implicated via orthology, IEA based on CYP2C19 (Hsa)
- cyp-35A3 (CYtochrome P450 family): implicated via orthology, IEA based on CYP2C19 (Hsa)
- cyp-35A4 (CYtochrome P450 family): implicated via orthology, IEA based on CYP2C19 (Hsa)
- cyp-35A5 (CYtochrome P450 family): implicated via orthology, IEA based on CYP2C19 (Hsa)
- cyp-35B1 (CYtochrome P450 family): implicated via orthology, IEA based on CYP2C19 (Hsa)
- cyp-35B2 (CYtochrome P450 family): implicated via orthology, IEA based on CYP2C19 (Hsa)
- cyp-35B3 (CYtochrome P450 family): implicated via orthology, IEA based on CYP2C19 (Hsa)
- cyp-35C1 (CYtochrome P450 family): implicated via orthology, IEA based on CYP2C19 (Hsa)
- cyp-35D1 (putative cytochrome P450 cyp-35D1): implicated via orthology, IEA based on CYP2C19 (Hsa)
- cyp-36A1 (putative cytochrome P450 CYP36A1): implicated via orthology, IEA based on CYP2C19 (Hsa)
- dach-1 (CYtochrome P450 family): implicated via orthology, IEA based on CYP2C19 (Hsa)
- dbl-1 (Protein dbl-1): marker via orthology, IEA based on BMP4 (Hsa); IEA based on Bmp4 (Rno)
- egl-15 (Myoblast growth factor receptor egl-15;receptor protein-tyrosine kinase): marker via orthology, IEA based on Fgfr2 (Rno)
- ercc-1 (ERCC1-like central domain-containing protein): marker via orthology, IEA based on ERCC1 (Hsa)
- F15E6.6 (Xanthine dehydrogenase): implicated via orthology, IEA based on Xdh (Rno)
- F21G4.1 (Solute carrier organic anion transporter family member): marker via orthology, IEA based on SLCO1B3 (Hsa)
- F59F5.3 (Protein kinase domain-containing protein): implicated via orthology, IEA based on KIT (Hsa)
- gad-3 (putative aldehyde oxidase gad-3): implicated via orthology, IEA based on Xdh (Rno)
- glp-1 (glp-1/Notch intracellular domain): implicated via orthology, IEA based on Notch1 (Rno)
- grd-1 (Ground-like domain-containing protein): marker via orthology, IEA based on Shh (Rno)
- grd-11 (GRounDhog (hedgehog-like family)): marker via orthology, IEA based on Shh (Rno)
- grd-2 (Ground-like domain-containing protein): marker via orthology, IEA based on Shh (Rno)
- hog-1 (HintN domain-containing protein): marker via orthology, IEA based on Shh (Rno)
- ire-1 (Serine/threonine-protein kinase;non-specific serine/threonine protein kinase): implicated via orthology, IEA based on Ern1 (Rno)
- lin-22 (Helix-loop-helix protein lin-22): marker via orthology, IEA based on Hes1 (Rno)
- msh-6 (DNA mismatch repair protein): implicated via orthology, IEA based on MSH6 (Hsa)
- nhx-2 (Na(+)/H(+) exchanger protein 2): implicated via orthology, IEA based on SLC9A3 (Hsa)
- nhx-3 (putative Na(+)/H(+) antiporter nhx-3): implicated via orthology, IEA based on SLC9A3 (Hsa)
- nhx-6 (Sodium/hydrogen exchanger): implicated via orthology, IEA based on SLC9A3 (Hsa)
- nhx-9 (putative Na(+)/H(+) antiporter nhx-9): implicated via orthology, IEA based on SLC9A3 (Hsa)
- rnt-1 (Runt-related transcription factor rnt-1): implicated via orthology, IEA based on RUNX3 (Hsa)
- smf-1 (NRAMP-like transporter smf-1): implicated via orthology, IEA based on SLC11A1 (Hsa)
- smf-2 (NRAMP-like transporter smf-2): implicated via orthology, IEA based on SLC11A1 (Hsa)
- smf-3 (NRAMP-like transporter smf-3): implicated via orthology, IEA based on SLC11A1 (Hsa)
- snf-6 (Sodium-dependent acetylcholine transporter): implicated via orthology, IEA based on SLC6A14 (Hsa)
- srp-2 (Serpin domain-containing protein): marker via orthology, IEA based on SERPINE1 (Hsa)
- srp-7 (Serpin domain-containing protein): implicated via orthology, IEA based on SERPINC1 (Hsa)
- srp-8 (Serpin domain-containing protein): marker via orthology, IEA based on SERPINE1 (Hsa) | implicated via orthology, IEA based on SERPINC1 (Hsa)
- sulp-7 (SLC26A/SulP transporter domain-containing protein;STAS domain-containing protein): implicated via orthology, IEA based on SLC26A9 (Hsa)
- sulp-8 (STAS domain-containing protein): implicated via orthology, IEA based on SLC26A9 (Hsa)
- tra-1 (Sex-determining transformer protein 1): marker via orthology, IEA based on GLI2 (Hsa), Gli2 (Rno), Gli3 (Rno)
- vab-1 (Ephrin receptor 1): marker via orthology, IEA based on Ephb2 (Rno)
- wrt-1 (Warthog protein 1 N-product): marker via orthology, IEA based on SHH (Hsa) | implicated via orthology, IEA based on SHH (Hsa)
- wrt-4 (Warthog protein 4 N-product): marker via orthology, IEA based on Shh (Rno); IEA based on SHH (Hsa) | implicated via orthology, IEA based on SHH (Hsa)
- wrt-6 (Warthog protein 6 N-product): implicated via orthology, IEA based on SHH (Hsa) | marker via orthology, IEA based on SHH (Hsa)
- wrt-7 (Warthog protein 1): marker via orthology, IEA based on Shh (Rno); IEA based on SHH (Hsa) | implicated via orthology, IEA based on SHH (Hsa)
- wrt-8 (Warthog protein 8 N-product): marker via orthology, IEA based on SHH (Hsa) | implicated via orthology, IEA based on SHH (Hsa)
- xbp-1 (X-box-binding protein 1): marker via orthology, IEA based on Xbp1 (Rno)
- xdh-1 (xanthine dehydrogenase): implicated via orthology, IEA based on Xdh (Rno)
- Y32F6B.1 (Solute carrier organic anion transporter family member): marker via orthology, IEA based on SLCO1B3 (Hsa)
- ztf-14 (C2H2-type domain-containing protein): marker via orthology, IEA based on GLI2 (Hsa), Gli2 (Rno), Gli3 (Rno)
